Phenotype: Paroxysmal tonic upgaze
Species: Homo sapiens
Database: Human Phenotype Ontology gene annotations
Description: Recurrent episodes of sustained upward deviation of the eyes and incomplete downward saccades, and normal horizontal eye movements without impairment of consciousness.
Identifier: HP:0033980
Parent terms: is a Abnormality of eye movement

Genes with this phenotype in their diseases (3):
- SALL4 (spalt like transcription factor 4): IVIC syndrome (OMIM:147750, 3/4)
- SEPSECS (Sep (O-phosphoserine) tRNA:Sec (selenocysteine) tRNA synthase): pontocerebellar hypoplasia type 2D (OMIM:613811, 3/3)
- DAGLA (diacylglycerol lipase alpha): benign paroxysmal tonic upgaze of childhood with ataxia (OMIM:168885, 5/9)
